Organism: Mus musculus
Source: Gene Ontology annotations
Aspect: molecular function
Evidence codes: IBA biological aspect of ancestor; IDA direct assay; IEA electronic annotation; IGI genetic interaction; IMP mutant phenotype; ISO sequence orthology; ISS sequence or structural similarity; NAS non-traceable author statement

Genes annotated directly (27):
- Ace (angiotensin I converting enzyme): enables, IDA PMID:11303049; IDA (part of angiotensin maturation; occurs in extracellular region) PMID:18158355; IDA PMID:20357030; IEA; 2 more
- Ace2 (angiotensin converting enzyme 2): enables, IEA; IBA; ISO
- Ace3 (angiotensin I converting enzyme 3): enables, IEA; IBA
- Adam10: enables, IMP PMID:12354787; IDA PMID:14761956; IMP (part of epidermal growth factor receptor ligand maturation; has input Egf) PMID:14993236; IMP (part of epidermal growth factor receptor ligand maturation; occurs in plasma membrane; has input Egf) PMID:17079736; 4 more
- Adam17: enables, IDA PMID:14761956; IMP (part of signaling receptor ligand precursor processing; occurs in plasma membrane) PMID:14993236; IMP (part of signaling receptor ligand precursor processing; occurs in plasma membrane; has input Ereg) PMID:14993236; IMP (part of signaling receptor ligand precursor processing; occurs in plasma membrane) PMID:17169360; 6 more
- Adam1a: enables, NAS PMID:12095680; IEA
- Adam1b: enables, NAS PMID:12095680; IEA
- Adam24: enables, IEA; ISS PMID:10395895
- Adam25: enables, IEA; ISS PMID:10395895
- Adam26a: enables, IEA; ISS PMID:10395895
- Adam8: enables, IDA PMID:12135759; IDA PMID:12372841; IDA PMID:14761956; IEA; 1 more
- Adamts4: enables, IDA PMID:15192113; IEA; ISO
- Adamts5: enables, IDA PMID:33719441; IEA; ISO; ISO PMID:10438522
- Adamts7: enables, IDA PMID:15192113; IEA
- Afg3l2 (AFG3-like AAA ATPase 2): enables, IMP (has input Mrpl32; part of protein maturation) PMID:16239145; IEA; ISO
- Anpep (alanyl aminopeptidase, membrane): enables, IMP (part of angiotensin maturation) PMID:8876246; IEA
- Brcc3 (BRCA1/BRCA2-containing complex, subunit 3): enables, ISS; ISO
- Brcc3dc (BRCA1/BRCA2-containing complex, subunit 3, domain containing): enables, ISS; ISO
- Enpep (glutamyl aminopeptidase): enables, IMP (part of angiotensin maturation; occurs in external side of plasma membrane) PMID:16889841; IDA (part of angiotensin maturation) PMID:19228697; IEA
- Kel (Kell metallo-endopeptidase): enables, IMP PMID:19544475; IEA
- Mep1a (meprin 1 alpha): enables, IEA; ISO (part of epidermal growth factor receptor ligand maturation; occurs in plasma membrane; has input Egf) PMID:22923609
- Mme (membrane metallo endopeptidase): enables, IGI with Ace2 (part of angiotensin maturation) PMID:27649628; IEA; ISO (part of angiotensin maturation) PMID:15283675
- Mmp11: enables, IDA PMID:18622425; IEA
- Mmp21: enables, IEA; ISO PMID:12617721
- Pitrm1 (pitrilysin metallepetidase 1): enables, ISO
- Pmpca (peptidase (mitochondrial processing) alpha): contributes to, ISO
- Pmpcb (peptidase (mitochondrial processing) beta): contributes to, ISO

Genes annotated directly: enables, IEA (81):
Adam11, Adam12, Adam18, Adam19, Adam2, Adam20, Adam21, Adam22, Adam23, Adam26b, Adam29, Adam3, Adam30, Adam32, Adam33, Adam34, Adam34l, Adam39, Adam4, Adam5, Adam6a, Adam6b, Adam7, Adamdec1, Adamts1,
Adamts10, Adamts12, Adamts13, Adamts14, Adamts15, Adamts16, Adamts17, Adamts18, Adamts19, Adamts2, Adamts20, Adamts3, Adamts6, Adamts8, Amz1, Amz2, Aopep, Astl, Bmp1, Ece1, Ece2, Ecel1, Eef1ece2, Erap1, Gm4787,
Lnpep, Lta4h, Lvrn, Mep1b, Mipep, Mmel1, Mmp10, Mmp12, Mmp13, Mmp14, Mmp15, Mmp16, Mmp17, Mmp19, Mmp1b, Mmp20, Mmp23, Mmp24, Mmp25, Mmp27, Mmp28, Nln, Npepps, Phex, Rnpep,
Rnpepl1, Thop1, Tll1, Tll2, Trhde, Zmpste24

Genes annotated directly: enables, IEA; ISO (12):
Adamts9, Adam28, Pappa, Adam15, Mmp3, Adam9, Pappa2, Mmp2, Mmp8, Mmp9, Mmp7, Cops5

Further genes annotated to more specific terms (66):
Uqcrc2, Oma1, Cpa6, Rce1, Cpa3, Agbl4, Agbl3, Trabd2b, Dnpep, Mpnd, Cpn1, Cpa5, Agtpbp1, Matcap1, Prep, Lmln, Cndp1, Dpep1, Mbtps2, Stambp, Cpb2, Cpb1, Ermp1, Agbl1, Metap2,
Prcp, Mbtps1, Xpnpep1, Vash2, Cpm, Folh1, Ide, Sprtn, Stambpl1, Pepd, Xpnpep2, Spg7, Cpa2, Atp23, Eif3h, Dpep2, Cpe, Nudt16, Naalad2, Cpd, Vash1, Metap1d, Ybey, Afg3l1, Mysm1,
Cpa1, Cpa4, Cndp2, Eif3f, Xpnpep3, Yme1l1, Cirop, Nrdc, Psmd14, Cpq, Agbl2, Dpp3, Lap3, Cpz, Metap1, Agbl5

GO term: metallopeptidase activity
Catalysis of the hydrolysis of peptide bonds by a mechanism in which water acts as a nucleophile, one or two metal ions hold the water molecule in place, and charged amino acid side chains are ligands for the metal ions.
Identifier: GO:0008237
Parent terms: is a peptidase activity
Child terms with annotated genes: metalloendopeptidase activity (118); metalloexopeptidase activity (61); metal-dependent deubiquitinase activity (10)
